Compounds and their targets, DrugCentral
Organism: Escherichia coli O157:H7

gemifloxacin: DNA gyrase subunit B (gyrB; enzyme)
ofloxacin: DNA gyrase subunit B (gyrB; enzyme)
sitafloxacin: DNA gyrase subunit B (gyrB; enzyme)
